RPL20A
Saccharomyces cerevisiae, Enrichr library PPI Hub Proteins

Set type: proteins that physically interact with the named protein or belong to its complex
Resource: http://amp.pharm.mssm.edu/X2K

Genes (184):
ABF2, ABP140, AEP1, APL2, APL3, ARB1, ARF2, ARO1, ARX1, ASI3, ATG9, BCH1, BEM1, BEM2, BET3, BFR1, BRX1, BUD22, CAB5, CCL1, CDC27, CDC33, CDC37, CDC55, CFT1,
CGR1, CHS2, CHS5, CIC1, COQ4, COX15, CTK1, CTR9, DBP6, DBP8, DBP9, DOA4, EGD2, ELO3, ERB1, ERG13, ERP1, FAL1, FPR4, FSF1, FUN12, GCD11, GCD14, GGC1, GPI17,
GPT2, HCA4, HHF1, HMG1, HMO1, HRK1, HRP1, ICE2, IFA38, IMD3, IPI1, IPP1, JJJ1, KGD1, KGD2, KRE33, LOC1, LPD1, LUC7, MAK21, MAK5, MAM3, MCD1, MDJ1, MED2,
MFT1, MPE1, MSS116, NAM8, NCL1, NEW1, NHP6A, NMD3, NOC2, NOG1, NOP12, NOP13, NOP15, NOP58, NOP6, NOP7, NSR1, NTE1, OLE1, ORC1, PCT1, PDR15, PHO86, PIN4, PMP1,
POR1, PSA1, PSE1, PUF6, PUS1, PWP2, RAI1, REB1, REF2, REI1, RET2, RFC2, RGD1, RIX7, RLI1, RNA14, ROK1, ROX3, RPA12, RPA34, RPD3, RPF1, RPF2, RPL18A, RPL2A,
RPN1, RPN5, RRP45, RRP5, RRS1, RSC8, RSR1, RTS1, RVB2, SAC1, SBE2, SBP1, SCJ1, SCP160, SDA1, SEC16, SEC31, SFB2, SFR1, SHE9, SKI3, SKT5, SLA1, SLC1, SMC3,
SMX2, SMY2, SNF6, SNL1, SPB4, SPT15, SRB6, SSB1, SSB2, SSE1, SSF1, SSZ1, SUA7, SWI5, SYC1, SYS1, TAF12, TAF6, THG1, THP2, TIF4631, TOM71, TPD3, TYS1, URA7,
UTP10, UTP15, UTP22, UTP23, VIP1, YET1, YME2, YNK1, ZUO1
